Organism: Homo sapiens
Source: miEAA, miRTarBase mature

microRNAs (97):
hsa-miR-532-3p, hsa-miR-4500, hsa-let-7b-5p, hsa-miR-6816-5p, hsa-miR-939-3p, hsa-miR-4661-5p, hsa-miR-194-3p, hsa-miR-450b-3p, hsa-miR-203b-3p, hsa-miR-766-3p, hsa-miR-4633-3p, hsa-miR-6742-3p, hsa-miR-4539, hsa-miR-520a-5p, hsa-miR-4486, hsa-miR-149-5p, hsa-miR-6071, hsa-let-7f-5p, hsa-let-7i-5p, hsa-miR-6086, hsa-let-7e-5p, hsa-miR-3940-3p, hsa-miR-7113-3p, hsa-miR-670-5p, hsa-miR-3180,
hsa-miR-1-3p, hsa-miR-125a-5p, hsa-miR-4697-5p, hsa-miR-6848-5p, hsa-miR-4519, hsa-miR-4319, hsa-miR-1224-3p, hsa-miR-3927-3p, hsa-miR-3178, hsa-miR-525-5p, hsa-miR-8072, hsa-miR-6799-5p, hsa-miR-3960, hsa-miR-6876-3p, hsa-miR-6846-5p, hsa-miR-769-3p, hsa-miR-638, hsa-miR-6783-3p, hsa-miR-377-5p, hsa-miR-4467, hsa-miR-6501-3p, hsa-miR-6889-5p, hsa-miR-423-5p, hsa-miR-2278, hsa-miR-1226-3p,
hsa-let-7a-5p, hsa-miR-4458, hsa-miR-1247-3p, hsa-miR-1343-3p, hsa-miR-4451, hsa-miR-5693, hsa-miR-1237-5p, hsa-miR-4284, hsa-miR-6516-5p, hsa-miR-6852-5p, hsa-miR-3692-5p, hsa-miR-6831-5p, hsa-miR-4447, hsa-miR-125b-5p, hsa-miR-24-3p, hsa-miR-619-5p, hsa-miR-508-5p, hsa-miR-4301, hsa-miR-345-3p, hsa-miR-98-5p, hsa-miR-1260a, hsa-miR-4488, hsa-miR-483-3p, hsa-miR-4472, hsa-miR-6499-3p,
hsa-let-7g-5p, hsa-miR-3160-3p, hsa-miR-6838-3p, hsa-miR-455-3p, hsa-let-7c-5p, hsa-miR-3156-3p, hsa-miR-1296-3p, hsa-miR-4713-3p, hsa-miR-1343-5p, hsa-miR-6506-5p, hsa-miR-6874-5p, hsa-miR-6500-5p, hsa-miR-939-5p, hsa-miR-626, hsa-miR-1260b, hsa-miR-4267, hsa-miR-6777-5p, hsa-miR-93-3p, hsa-miR-3180-3p, hsa-miR-4732-3p, hsa-let-7d-5p, hsa-miR-3196

microRNA set: GPAT4
